mitochondrial DNA depletion syndrome 8b
Rattus norvegicus, Rat Genome Database disease ontology annotations

A mitochondrial DNA depletion syndrome that is characterized by ophthalmoplegia, ptosis, gastrointestinal dysmotility, cachexia, peripheral neuropathy, and brain MRI changes, known as the MNGIE phenotype, and has material basis in autosomal recessive homozygous or compound heterozygous mutation in the ribonucleotide reductase M2 B gene on chromosome 8q22.

Identifier: DOID:0070331
Synonyms: familial visceral myopathy, external ophthalmoplegia; familial visceral myopathy, with external ophthalmoplegia; intestinal pseudoobstruction with external ophthalmoplegia; oculogastrointestinal muscular dystrophy
Parent terms: is a autosomal recessive disease; is a oculopharyngeal muscular dystrophy; is a Mitochondrial DNA Depletion Syndrome, MNGIE Type; is a Familial Visceral Myopathy
Evidence codes: ISO sequence orthology

Genes annotated directly (2):
- Tymp (thymidine phosphorylase): ISO from CTD PMID:16972839
- Rrm2b (ribonucleotide reductase regulatory TP53 inducible subunit M2B): ISO from ClinVar PMID:19125351; ISO from CTD PMID:19667227
